PMC7205785-JCMM-24-4981-s008.xlsx-down siMETTL3 Vs siNC-siMETTL3 Vs siNC Down-Regulated Genes
Homo sapiens, Enrichr library Rummagene signatures

Study: PMC7205785
Set type: gene sets mined from supplementary tables of open-access papers
Resource: https://rummagene.com/

Labelled down (675):
ACACB, ACSL5, ACTN2, ADAR, ADPRS, ADRB2, AFTPH, AHR, AKIRIN1, AKR1E2, ALCAM, AMIGO2, AMMECR1, ANKFY1, ANKIB1, ANKRD12, ANKRD37, ANKRD45, ANO4, ANTXR2, APOBEC3B, APOBEC3D, APOBEC3F, APOBEC3G, APOBEC3H,
APOL1, APOL2, APOL3, APOL4, APOL6, APPBP2, AREL1, ARHGAP12, ARHGEF3, ARHGEF40, ARID3B, ARID5A, ARL4A, ARL5B, ARL6IP5, ARMCX1, ARMH1, ARRDC3, ASAH1, ASPHD2, ATF3, ATG13, ATP10A, ATP2A3, B2M,
B3GNT2, B4GALT1, BACH1, BAG1, BATF2, BATF3, BCL2L13, BEX4, BIRC3, BLZF1, BPGM, BRIP1, BST2, BTBD1, BTC, BTG3, BTN2A1, BTN2A2, BTN2A3P, C1GALT1C1, C1S, CA8, CAB39, CACNA2D1, CACNG8,
CALD1, CALHM5, CALHM6, CAMK2D, CAPN3, CARD6, CASP1, CASZ1, CATSPERG, CBLN2, CBX4, CCDC112, CCDC146, CCDC28A, CCDC9, CCL2, CCL20, CCL5, CCND3, CCNJ, CCNYL1, CCNYL2, CCNYL3, CCSAP, CD164,
CD274, CD2AP, CD38, CD47, CD69, CD74, CD83, CDKL5, CEACAM1, CEACAM5, CEACAM6, CEACAM7, CELF4, CFAP44, CFB, CFH, CFI, CFLAR, CHMP5, CLDN14, CLEC2D, CLIP3, CLK1, CMPK2, CNDP2,
CNP, COL11A2, CPEB1, CPEB2, CPEB3, CPED1, CPM, CPNE4, CSF2, CSF3, CSRNP1, CTSO, CTSS, CX3CL1, CXCL1, CXCL10, CXCL11, CXCL2, CXCL3, CXCL5, CXCL6, CXXC5, CYLD, CYP2J2, CYP4V2,
CYTH1, DCP1A, DCP2, DDX60, DENND1B, DENND3, DGLUCY, DHX58, DISC1, DKK3, DLL1, DNAJA1, DNAJC6, DSP, DTX3L, DUSP12, DUSP5, DYNC1I1, DYNLT1, E2F7, EBAG9, EFR3A, EGFLAM, EGR1, EIF2AK2,
ELF1, ELMO2, ELOVL7, EMC2, EPHA4, EPSTI1, ERBIN, ERLEC1, ERP44, EZR, F3, FAM111A, FAM13A, FAM91A1, FAT1, FBLN1, FBXL7, FBXO39, FBXO6, FEM1B, FEM1C, FER1L6, FGF2, FHIP2A, FIG4,
FMR1, FNDC3A, FOXO1, FOXP1, FRMD5, FRMD6, FRS2, FST, FYTTD1, FZD5, FZD6, GABRE, GAD1, GAL3ST4, GANC, GBP1, GBP2, GBP3, GBP5, GCA, GCC2, GCH1, GCNT4, GEM, GLI3,
GLIS3, GMPR, GNB4, GNG4, GOLGA4, GOLM1, GPBP1, GPHRA, GPHRB, GPNMB, GPR180, GRAMD1C, GREM1, GSDMD, GSDME, GTF2B, GTPBP1, GYPC, H3-3A, H3-5, HDAC6, HDDC2, HEG1, HELZ2, HERC6,
HEXD, HIPK3, HIVEP2, HK2, HOXD8, IBTK, ICAM1, IFI27, IFI27L1, IFI27L2, IFI30, IFI35, IFI44, IFI44L, IFIH1, IFIT1, IFIT1B, IFIT2, IFIT3, IFITM1, IFITM2, IFITM3, IFT81, IL15RA, IL18RAP,
IL1A, IL1B, IL1R1, IL36G, IL4I1, IL6, IL7, IL7R, INHBA, INTS6L, IPMK, IRAK2, IRF1, IRF2, IRF4, IRF7, IRF8, ISG15, ISG20, ITM2B, ITSN2, JADE2, JAK2, JAM2, JUND,
KAT2B, KCNT2, KIF14, KLF10, KRCC1, KYNU, L2HGDH, L3HYPDH, LAMA3, LAMB3, LAMC2, LAMP3, LAP3, LAPTM4A, LGALS3BP, LGALS8, LGALS9, LGALS9B, LGALS9C, LGMN, LIFR, LITAF, LMO2, LNPEP, LNPK,
LPCAT2, LRCH2, LY6E, MAFA, MAML2, MAN1A1, MAP1LC3B, MAP1LC3B2, MAP2, MARCHF5, MASTL, MCL1, MDC1, MEIG1, MELK, MET, METTL4, MICA, MICB, MIMS1, MLIP, MLKL, MNDA, MOB3C, MOV10,
MRPL44, MRPL48, MRPS31, MSX1, MX1, MX2, MYD88, MYLK, N4BP1, NAMPT, NAPA, NCOA3, NCOA7, NEDD1, NEK7, NFE2L3, NFKBIA, NIPAL2, NKAIN1, NLRC4, NLRC5, NMI, NMRK1, NOCT, NOMO1,
NOMO2, NOMO3, NRK, NSUN6, NT5E, NUAK2, NUB1, NUDCD1, NXT2, OAS1, OAS2, OAS3, OASL, OPTN, OTUD4, P2RX4, P2RX7, PABIR3, PANX1, PARP10, PARP12, PARP14, PARP4, PARP9, PATJ,
PATL1, PCDH17, PCGF5, PDCD1LG2, PDCL, PDE10A, PDZD2, PDZRN3, PGAM1, PGAM4, PHACTR4, PHF11, PHKG1, PI4K2B, PIM2, PLA2G4A, PLAAT3, PLEKHA4, PLEKHH2, PLEKHM3, PLSCR1, PMAIP1, PML, PNPT1, POLI,
POMP, POPDC1, PPFIBP1, PPM1K, PPP2R1B, PSG1, PSG3, PSG4, PSG6, PSG7, PSG8, PSG9, PSMA5, PSMA6, PSMB8, PSMB9, PSME1, PTGFR, PURG, PYHIN1, QTRT2, R3HCC1L, RAB8B, RAB9A, RASAL3,
RASGEF1B, RASGRP3, RASSF3, RBBP8, RBM43, RBMS2, RBMX, RCAN1, RET, RGS16, RGS20, RGS7, RICTOR, RIF1, RIGI, RIPK1, RIPK2, RMI2, RNF114, RNF19B, RNF213, RNF38, RP2, RPS6KC1, RRAGC,
RSAD2, RSPO3, RTKN2, RTP4, RUNX3, S1PR3, SAMD9L, SAMHD1, SAP130, SAT1, SCARB2, SDCBP, SECTM1, SELE, SEMA4D, SERF1A, SERF1B, SERINC1, SERPINB1, SERPINB2, SERPINB9, SERPINE2, SETX, SH3KBP1, SHF,
SHFL, SHH, SHTN1, SIDT1, SIK1, SIRT2, SLC15A3, SLC16A10, SLC16A4, SLC22A1, SLC25A28, SLC30A1, SLC30A4, SLC35A1, SLC39A11, SLC39A6, SLC41A2, SLC7A11, SLC8A1, SLC8A3, SLFN12, SLFN12L, SLFN5, SLIT2, SMARCA5,
SMCHD1, SMIM14, SNX6, SNX7, SOCS1, SOCS5, SOD2, SP100, SP110, SP140, SP140L, SPATA6L, SPATS2L, SPTLC2, SPX, SSBP1, STARD5, STAT1, STAT2, STAT4, STK3, STK4, STX17, SWT1, SYBU,
SYCP2, SYNE2, SYNPO2, SYT14, SYTL3, SYTL4, TAB2, TAP1, TAP2, TAPBP, TBC1D15, TBX15, TCIM, TDRD7, TEC, TENT4B, TENT5A, TENT5C, TGFBR3, THEMIS2, TIMP3, TIPARP, TJP1, TLE4, TLR2,
TLR3, TMBIM4, TMEM123, TMEM140, TMEM158, TMEM171, TMEM175, TMEM229B, TMEM62, TMEM71, TNC, TNFAIP2, TNFAIP3, TNFAIP6, TNFAIP8, TNFRSF9, TNFSF10, TNFSF13B, TNFSF15, TNFSF18, TNFSF9, TNKS2, TPK1, TRAF1, TRAFD1,
TRANK1, TREX1, TRIM14, TRIM21, TRIM25, TRIM26, TRIM34, TRIM38, TRIM56, TRIM6, TRIM69, TRO, TSG101, TSNAXIP1, TSPAN12, TTC39A, TTC39B, TTLL7, TUFT1, TWF1, TXNIP, TYMP, UBA7, UBD, UBE2E1,
UBE2L6, UBE2Z, UGCG, UHMK1, UNC93B1, USF1, USP15, USP18, USP25, USP28, USP41P, USP45, VCPIP1, VEGFC, VEZF1, VPS13C, VRK2, WARS1, WDFY1, WDR44, WWC1, XAF1, XRN1, XYLT2, YAE1,
YOD1, ZBTB34, ZBTB41, ZBTB42, ZC3H12C, ZC3HAV1, ZCCHC2, ZDHHC2, ZEB2, ZFHX4, ZFP36L1, ZNF107, ZNF208, ZNF608, ZNF729, ZNF879, ZNF91, ZNF99, ZNFX1, ZNG1A, ZNG1B, ZNG1C, ZNG1E, ZNG1F, ZNRF2
